Disease: DIAPH1-related sensorineural hearing loss-thrombocytopenia syndrome
Species: Homo sapiens
Database: GenCC gene-disease validity submissions
Identifier: MONDO:0044635

Genes (1):
- DIAPH1 (diaphanous related formin 1): definitive (autosomal dominant, ClinGen) PMID:9360932 PMID:17182868; supportive (autosomal dominant, Orphanet) PMID:26912466 PMID:27808407; strong (autosomal dominant, PanelApp Australia) PMID:26912466 PMID:27808407
